Organism: Mus musculus
Source: Enrichr library MGI Mammalian Phenotype 2017
Set type: genes associated with a phenotype

Genes (17):
Atp2b2 Cdh23 Csf1 Ephb2 Eps8l2 Espn Gfi1 Grxcr1 Ireb2 Myo6 Nr4a3 Otop1 Pou3f4 Pou4f3 S1pr2 Slc26a4 Tmprss3

Set: MP:0004742 abnormal vestibular system physiology
